MYT1L (myelin transcription factor 1 like)
Homo sapiens, ChEA3 tissue library, circulatory

Content: genes co-expressed with the factor in samples of this tissue

Co-expressed genes (300):
DYDC1, FRG2, DNAH3, DAND5, MAGEA10, TMEM145, CDH12, CATSPER2P1, KCNC2, ARL11, BNIP3P28, AL354828.2, RP11-473P24.2, SLC68A1, BCL11B, HAMP, AC111200.2, FAM221B, CTD-2568A17.1, AARD, DNAAF1, SMIM31, SLA2, RP3-499B10.3, NRG4,
KCTD19, SLC9A4, MS4A2, RP11-325O24.5, RP11-52B19.10, RP11-153I24.5, SPATA1, CTRC, ARID3B, PLEKHD1, DCX, MTND2P12, NYAP2, HMGB1P39, P2RY10, RUNX3, FAM161B, CD247, CH17-60O17.11, IGHVII-44-2D, EREG, RP11-553E24.1, HSH2D, RPL23AP89, AC073610.5,
RP11-67P15.1, RPL11P5, CD96, AC098614.1, HERC2P5, AL645728.1, CALM1P1, ZNF157, PBX4, PIK3R6, RP11-346C16.4, FASLG, UGT2B4, BCL2L15, TRPM8, FRMPD1, WFDC8, RP11-402P6.3, RP11-402P6.4, RP5-1052M9.1, CTB-167G5.6, RPL23AP69, AC093826.1, FAM153CP, RP11-804M7.1,
RPL17P2, ICOS, NCF1C, VAV1, RP11-389O22.4, HERC2P8, RP11-269C4.1, RPS7P6, RPL34P1, AC079922.2, AP001052.1, SNRPFP1, RP3-507I15.1, CXCR6, RPL37P25, RPL6P27, AC090602.2, GZMK, RP11-377K22.2, BATF, RPS27P25, CTD-2218G20.1, RPS20P21, FAUP2, IL10,
IGHVII-23-1, CD2, AC093142.2, AC145141.1, ASZ1, AC002075.4, RP5-1106E3.1, RPL12P47, AL049758.2, RPS27P22, RP11-345J4.6, RP11-486A14.1, NBPF17P, CYP2B6, NEU4, CPLX4, RP11-332E4.1, RPS27P14, SAP18P2, ZSCAN10, EXD1, RAMAC, RPS20P24, RP11-445N18.3, AC019129.1,
RP11-20O24.1, AC093106.6, CTD-2186M15.1, RP1-249H1.3, TPSB2, RP11-515E23.1, CIR1P1, RP4-654H19.2, AC092933.4, TNFSF13, SUN3, IGHVII-44-3, RP11-339A11.1, CTC-340A15.1, H3P44, CREM, ELOCP29, RPL31P50, PAEP, AL355480.4, RP11-19G24.2, AC098831.4, RP11-10F11.4, CTD-3193K9.1, ZNF716,
RP11-302F12.4, MIA, RPS20P1, AC009413.2, SH2D2A, RP11-416H1.1, RP11-351E7.2, RPL34P18, ATP5MKP1, LINC03040, AC004953.1, COX7A2P2, AC005154.7, CALM1P2, RP11-388B24.4, ATP1B4, BIK, RP11-325E5.4, AC007383.6, DBIP1, RP1-232L24.1, GNG4, NBPF2P, WNT10A, SVOP,
RPL23AP38, RP11-53I6.1, RP11-25I15.1, RP11-543P15.1, FANCD2OS, MORF4L1P5, RP11-6C10.1, RP11-405L18.4, ELOCP2, FAM178B, EEF1DP6, PTMAP8, RP11-69L16.5, RPL32P28, RP3-423B22.5, CDH7, RPL34P31, CTB-47B8.1, EMC3-AS1, MPZL3, TERB1, RP3-476K8.4, CTB-2L9.1, RP11-347C18.1, AC013404.1,
RP11-1079K10.1, RPL34P6, RP11-218F4.2, RP11-193H5.8, RP11-208P4.1, RPL34P3, RP11-415I12.1, RPL34P34, RP11-79E3.1, PA2G4P4, RP11-402L1.12, RPL23AP73, ODCP, RP11-283C24.2, RP11-1042B17.2, APOBEC3G, RPL10P3, RPS18P13, AC079741.2, ZEB2P1, RPL10P14, RPL7P60, ALOX15, CFAP74, RP11-216N21.2,
RPL21P43, RP5-837I24.5, ING3, PRAM1, EIF4A1P13, RPS20P2, RPL37P15, ELOBP2, HMGN2P10, RP11-435F13.2, RP11-115A15.2, KRT8P30, AC105339.1, RP11-302F12.1, DTHD1, OR4A14P, ARL6IP1P2, TMPRSS3, RP11-586D19.1, RP11-75L1.2, CD6, CTB-1048E9.7, RPL31P28, BNIP3P37, RPL23AP19,
IZUMO2, PHYHD1, CD48, AL049794.1, RPL23AP27, SRRM1P3, RP5-1174J21.1, RP11-227H15.7, ATP1A4, RP1-273G13.2, RP11-289K10.1, RP11-174N3.4, NPM1P27, RPL17P51, RP11-126M14.1, RP11-416L21.1, RPL18AP15, CTD-2061E19.1, AC007347.1, RPL37AP8, RPS20P10, MGC2752, FAM161A, FPR1, MAST1,
RP11-57C19.2, RPS27P23, EPHA1, PIWIL1, SLC39A5, RPL17P22, DPYSL5, RP5-1099D15.1, RP11-434J24.2, RP11-383G6.4, RP11-390K5.1, RP1-181J22.1, HDC, FAUP1, RP11-809N15.3, RPL36AP55, RPL3P13, AP000936.1, RP11-366M4.1, RP5-875O13.6, AC024082.4, RP11-543B16.1, RP11-496H15.2, GZMA, RPS17P2
